Organism: Drosophila melanogaster
Source: Gene Ontology annotations
Aspect: biological process
Evidence codes: IBA biological aspect of ancestor; IEA electronic annotation; IMP mutant phenotype; ISS sequence or structural similarity; NAS non-traceable author statement; TAS traceable author statement

Genes annotated directly (11):
- CG13667 (uncharacterized protein): involved in, ISS; IEA
- CG17683 (uncharacterized protein): involved in, ISS; IBA
- CG8043 (uncharacterized protein): involved in, ISS
- dare (defective in the avoidance of repellents): involved in, NAS PMID:29491838
- Fdx1 (Ferredoxin 1): involved in, NAS PMID:29491838
- fh (frataxin): involved in, IMP PMID:16203742; TAS PMID:18540637; IEA; IBA
- Grx5 (Glutaredoxin 5): involved in, NAS PMID:29491838
- Hsc20 (Heat shock protein cognate 20): involved in, IMP PMID:23444034
- Hsc70-5 (Heat shock protein 70 cognate 5): involved in, IBA
- Nfs1 (Nfs1 cysteine desulfurase): involved in, IBA; IEA
- Nubp1: involved in, IEA; ISS; IBA

Genes annotated directly: involved in, IEA; IBA (7):
CG13623, Nubpl, CIAPIN1, Ciao1, Nubp2, bcn92, MagR

Genes annotated directly: involved in, IEA (4):
- CG32500 (uncharacterized protein)
- IscU
- CG33502 (uncharacterized protein)
- CG32857 (uncharacterized protein)

Further genes annotated to more specific terms (3):
- Mms19 (Mms19)
- galla-2 (galla-2)
- ND-ACP (NADH dehydrogenase (ubiquinone) acyl carrier protein)

GO term: iron-sulfur cluster assembly
The incorporation of iron and exogenous sulfur into a metallo-sulfur cluster.
Identifier: GO:0016226
Synonyms: iron-sulphur cluster assembly
Parent terms: is a metallo-sulfur cluster assembly
Child terms with annotated genes: [2Fe-2S] cluster assembly (9); [4Fe-4S] cluster assembly (10)
